# Retinal Artery Occlusion

Organism: Homo sapiens
Source: Harmonizome dataset CTD Gene-Disease Associations
Set type: disease
Association: gene-disease associations by manual literature curation
Measurement: association by literature curation

Genes (11):
CASP3, CRIP2, NR3C1, HIF1A, BMAL1, MAPK10, AKT1, AGT, ATP5F1A, IL6, FGF2

Link: http://ctdbase.org/detail.go?type=disease&acc=MESH:D015356
